# brachyolmia

Organism: Xenopus laevis
Source: Alliance of Genome Resources disease annotations
Evidence codes: IEA electronic annotation

An osteochondrodysplasia characterized by generalized platyspondyly without significant long bone abnormalities and short stature.

Associated genes (2):
- trpv4.L (transient receptor potential cation channel, subfamily V, member 4 L homeolog): implicated via orthology, IEA based on TRPV4 (Hsa)
- trpv4.S (transient receptor potential cation channel, subfamily V, member 4 S homeolog): implicated via orthology, IEA based on TRPV4 (Hsa)

Further genes annotated to more specific terms (2):
ltbp3.S, ltbp3.L

Identifier: DOID:0050690
Synonyms: brachyrachia
Parent terms: is a osteochondrodysplasia
Child terms with annotated genes: brachyolmia-amelogenesis imperfecta syndrome (2)
